Organism: Homo sapiens
Source: Harmonizome dataset Allen Brain Atlas Prenatal Human Brain Tissue Gene Expression Profiles
Set type: tissue
Association: gene-tissue associations by differential expression of gene across tissues
Measurement: gene expression by microarray

High expression (680):
LOC81691, KLHDC4, H1-6, TYK2, USP30, PSMA1, ADH4, LINC01521, FGFRL1, FNIP1, OR2A20P, RIC1, MSI1, LOC401098, ZNF321P, AIRIM, TRIM43, GKN2, CSNK2B, LOC342541, DNAAF9, RASGEF1B, ZMAT5, DMAC2, NKX3-2,
GSDMD, CDKAL1, LOXL4, ZNF558, SAAL1, F2R, DCTN5, SERINC2, RGP1, TRAF2, MIR9-3HG, PCBP2, PTAR1, TIMM10, OR10AD1, CREB1, PCGF2, RACK1, CDKN1B, MBTPS2, DRP2, ADCYAP1R1, USE1, LINC01560, CCNF,
CTBP2, DCANP1, DIABLO, SLC25A5P1, HINT3, THOC6, PLAGL1, LOC131055, SHKBP1, LOC729313, ZBED2, TIMM8A, TYW1B, LOC100129484, MPHOSPH9, GOLPH3, EIF3G, SMURF2, PLEKHM1, RAB4A, EIF3F, ARHGEF39, DNA2, TMEM18, SLC30A1,
MINDY1, LOC390282, ITPRID1, TRAF6, SLC25A5, LRRC55, ZNF664, UXT, TBL2, LIFR, FRYL, SLC39A4, RPL7A, FAHD2B, CDPF1, LOC126170, XRCC6P5, RHAG, ADSL, MKNK1, ST13P2, SNAPC3, AKT1S1, CTBP2P4, EDEM2,
MRPS17, ASAH2, CINP, CTPS2, RPL10A, MPDU1, LCMT2, TOP1MT, PITPNC1, SNRPA, WARS2, CIRBP-AS1, RNF26, CYP2J2, ST13, KCNH7, TICAM2, LOC286359, RSBN1, INTS5, APOM, OR2A1, EIF3K, BRIP1, KNSTRN,
ST13P4, CENPL, FNTB, MAPKAPK2, SNHG5, ERI2, CYSLTR2, EIF3I, RAB21, VIRMA, HNRNPA1L2, LRP8, LOC283588, EMX2, SNRPD2P1, MSH5, RPS6KA5, BTF3P11, CHTF18, FLJ12825, PHB2, LPCAT3, GTF2H3, CTBP2P5, PPM1D,
NKRF, SCRT2, PPP1R8, MKS1, DVL3, SAMD4B, MKRN3, FAHD2A, ERCC6L2-AS1, H2AC8, PGAP1, ZDHHC15, FBH1, PCNX1, TMEM253, PRELID3A, TENT5B, ZNF140, DEPDC4, PTBP1, GDAP2, NT5C2, HSCB, KRABD1, HILPDA,
RPL18AP3, COXFA4L3, GTF2I, TAS2R4, SLC27A1, HUNK, CPSF3, NYNRIN, TPRKB, PRTFDC1, MVB12A, RPS11, EIF1P3, MRPL53, PCDHB2, HIF1AN, GINS1, DYNLRB1, FBL, SMIM7, SUN3, SHB, ZNF345, MRPL21, BACC1,
MOCOS, NBR1, SLC35B4, ERF, RPL39, SNHG1, LOC649330, ST13P18, PLP2, DIDO1, C1orf174, MRGBP, OGFOD3, LOC100288860, FADS6, SUV39H1, LOC100287852, METAP1D, PGBD2, NUP58, QARS, TTC4, SNRPE, C4orf46, UBE2NL,
ZNF182, SNRNP40, CECR2, GINS3, SSRP1, FHL5, SORBS2, MRC2, RNF103, PRM2, LSM2, SPMAP1, SNRPF, FLT3LG, PELI1, GABARAP, ATP5PO, CSTF2, ARL5B, TRMT6, ACSM1, ALDH16A1, IKBKB, CDC27, CDK5RAP3,
SGF29, NHEJ1, LOC731157, FANCI, ST8SIA1, TMEM9, ZBTB12, ZNF691, RIN2, ANKRD31, OR52B4, MYH4, LOC100129492, TUBGCP3, ESD, GRHL3, SNHG29, MRPL11, MEPCE, MGC70870, STOML2, KLHL26, MED12, CAPN9, RPL10P1,
DHTKD1, TONSL, FBXO48, RPL21, SNHG12, WDR62, EIF3IP1, KIF19, SNRPCP2, NUFIP1, USP3, FLJ42393, SRRT, DGAT2L6, SYNGR1, TTR, SETD7, ZNF76, INCENP, LOC389842, ERCC1, MYH3, FKBP8, KBTBD2, YBEY,
ZW10, POLG, CEP63, ERGIC3, ACSBG1, FAM221A, ELAPOR1, QSER1, CATSPERG, SLC26A10P, KDM2A, BET1, ZNF764, RPL29, GNPDA1, TWNK, ROPN1, CDK5RAP2, RNASEH2A, KIF20A, THBS1, TEAD2, RPL30, HADHA, MRPS14,
LOC727803, WHRN, SPANXN3, HIPK3, MAPK9, LRTM3, RPS4Y1, HAUS4, GLIDR, LRCOL1, H2AC4, ASPH, HSD17B11, PTX3, PPCDC, TOMM20P4, UNC45B, ACTL6A, RPL13, NUP160, RNF17, PGC, SDCBP, DCAF7, KRTCAP2,
AIDA, MASTL, GOSR1, PPP1R17, MFGE8, CAB39L, DIP2B, EPB41L4A-AS2, LSM5, CATSPER3, UHMK1, LOC100130987, TIMCC, TMED4, H2BC18, IMPDH2, CARD8, HS3ST1, EDRF1, NCOR1P1, BGLAP, SLC1A5, HNRNPA3, HNRNPA1P12, LOC100287430,
SNORD22, NEIL3, CD1C, NDUFB4, DUSP14, HNRNPA0, GPHRB, MRPL50, ZNF257, KAT7, GALC, ABCD3, RTL10, PLEKHG4, ZNF532, DKK4, LOC643797, CBLC, DENND4A, BMP7, FOXO3, TEDC2, HSD17B10, SH3YL1, CDK2,
RPL13AP3, OR2A9P, UHRF1, NSMCE1, LMNB1, GEMIN4, MLLT10, GSTZ1, FAM171B, PABPN1, RNA28S5, ZNF354C, MAST4, CARHSP1, RBM12B, LOC441722, MAGEA9, ATP6V0A2, CNOT1, PPIH, AKIRIN2, CANT1, DDAH2, PPP2R3B, KRI1,
MTRFR, SLC35B2, UNC13D, LITATS1, HAUS6, CDK7, KCTD18, SLC5A4, RPL13AP5, KXD1, MPV17, COBL, RPS5, LMNB2, CDC25A, PPIAP31, ZNF582, RPL21P44, MRPL58, ATP6V1G3, UGDH, RPL10L, ASAP1, FOXN4, PATZ1,
ACTMAP, ROBO2, DEPDC1B, UFD1, RIPK3, KCNN3, MXD3, NUP35, BLOC1S5, ADIPOR2, FRMD8, PDCD6IP, PRKCSH, SPECC1, MYT1, PTRHD1, RPS14, ZPBP, RPL36, LIAS, PPIAP26, NEK9, ZNF491, MTFR1, TIFA,
PPY2P, DRG2, C12orf57, TMEM97, NUP153, GLA, SNRPD1, GNG12, FCGBP, ZNF462, TRA2B, ITPRIPL1, DPH5, LYLDT1, RPL18, PRR35, LOC401242, UBE2S, TRMT112, HMGB3P6, UBE2I, HNRNPA1P33, RPL29P2, TMED2, ASB7,
C15orf40, DPY19L1, PRPF19, UPF3A, DDX10P2, MYCL, DVL2, IGF2BP3, NCBP2, C17orf75, OTOS, ABHD3, TXNIP, ITGAV, DBN1, RBMX, RAD9A, RTF2, SRSF9, AKR1C6P, ATP6V0A4, CREB3L4, REEP4, BTF3, SNRPD2,
SIN3A, DEPDC7, CCDC40, SRSF4, ST13P1, CLEC4A, CREBBP, LINC01551, NEMP2, NRM, SSR4, AQP10, RPP25L, NELFE, PRKY, SGK3, AAAS, RPS26P11, PTPN6, FOXM1, TEX26, TCAIM, USP39, VMAC, LAS1L,
ERH, ZNF732, SKA2, SMPD4, CLPSL2, ZFAND3, H2AC13, ZNF112, POLE2, SLC38A2, ZNRD2, CRTAP, DDOST, CCNA2, CSMD2, UNC5CL, TIMCCP1, ZNF816, CHMP1B, MANF, H2AC11, RPS28, OC90, ZFAS1, PIF1,
RBL2, HNRNPA1, RNF214, CPAP, ZDHHC4, H4C13, IDH2, FLNB, PRDX1, NLRC3, ELP5, NEU2, KDM6A, CYB561D2, GSTM5, RBM15, CENPA, TYMSOS, LOC100128361, SAT1, CDCA8, SDC4, CEP20, CNPPD1, NEK2,
PIM1, HYOU1, MTHFD1, SNRPEP4, LSM4, CDK4, RANBP1, ZNF252P-AS1, DISP3, NEMP1, SLC33A1, SUN1, CLN6, EIF4EBP2, ATOH8, IQGAP3, NFKB2, SORBS1, LOC389765, CNPY3, LYRM4, ZNF45, CENPH, RPL38, SMIM12,
KIF22, MITD1, NME4, BMS1P1, POLR2G, H1-5, MAD2L1, POLR2C, ASAP2, ETHE1, KRTAP4-4, AKT1, CARF, SNCAIP, LPAR6, FAM111B, NEDD9, NIP7, SGCB, RBM7, LIG1, HOPX, INTS11, H4C6, TSPYL5,
SMIM15, HELLS, NDE1, ATPAF1, ACER1, BUD23, FUNDC2, DDX39A, RBPJP6, SINHCAF, SPG21, PRMT5, ZNF83, CCDC77, TRIM59, RPL31, RECQL4, PPFIBP2, NHP2, UNC5D, FOXN3, RPL3P2, TXNRD3, HLA-F-AS1, MIB1,
CCDC159, GATAD2A, SLC9A2, STRN3, ORMDL2

Low expression (636):
B3GNT2 OR2H1 ZNF550 IL1RAP KIAA0232 PTPRJ SDS LARGE1 MSLN MRGPRD IMMP1L LOC400684 AMPD2 PMS2P3 KATNB1 SYNJ2 LOC441228 MDH1B GABRB3 XPO1 DNAI7 GALNT3 CYP3A4 C11orf21 HTR1F
CKMT2 CYP46A1 ADAMDEC1 FSCN2 ODF2L DIPK1A SLC22A3 WTIP NKIRAS2 GRM1 TMEM132C FBXO16 OR2Y1 RAPGEF5 ZNF470 U2AF2 PPIG REP15 ZNF672 SMR3A TRMT112P6 TBC1D28 TMEM200A NRG3 PTGER4
JAKMIP2 SBDSP1 TNFSF9 FAM135B CACNA1G CXCL17 CCL15 TPK1 RERG ELK3 BLTP1 OR52H1 DGKI CALHM3 F8 ASTN2 IGFBP3 OLFML1 KLHDC1 CHRND FAM20B TRPC1 CPPED1 MACF1 MIA2
ALPP PPARG C8orf44 ARHGAP26 RPL13AP20 SIGLEC6 OR4X1 OSTF1 ALKBH8 S100P CCDC178 SLC2A3P1 NCOA7 SEMG2 C16orf96 BCAT1 CATSPER2 LOC100130938 CFAP92 CACNB2 NAP1L6P WSCD2 CDKL2 ASCC3 CEP164
KRT86 SH3GLB1 FAH CPVL SESTD1 ARHGEF37 PRRT4 PKNOX2 LSM11 SERTM1 CRABP2 CCDC181 RAET1K PROK2 OR7G2 CELF4 FRMPD4 YOD1 JUNB LGALS8 COL4A4 SFTPD ARLN SPATA33 ZNF215
ERICH3 DRC5 NAXD MRPS35 GUSBP5 GGNBP2 DNAH2 PYY2 DEF6 TSGA10 KLK9 CCDC102B CTU2 AARD ANKRD6 GRIA4 RIN1 DIS3L CIMAP3 TRIM77 GABRB2 CXCL5 VIT CDKN2A-AS1 BOK
CBX3P2 SEMA6B NYX HSBP1L1 SYBU ABCC8 ODAM LHFPL7 DIRAS3 FECH GBP1 MIR663AHG CFAP77 SLC26A6 NPY5R KATNAL1 DACT3 MSANTD1 TRIM69 AGPS RETREG2 PLG PDIA2 GPLD1 TFCP2L1
PRDM12 UCA1 L3MBTL1 KCNS1 GUCY1A2 RAP1GAP IL15 LMBRD2 C3P1 B3GNT9 MSH4 HOXB9 BMS1P12 GABRG1 NINJ2 ZNF444 GPR83 CLDN22 POSTN BMAL2 GOLGA2P5 MAGEC3 CSMD3 CD8B KCNK6
GHITM GPR45 HRC POMGNT2 SIGLEC17P HSDL2-AS1 CDKL1 TRIM64B LHFPL6 C5AR1 ADAT2 GNPNAT1 NR5A1 SYCN MCTS1 BIRC3 NTRK2 KCNJ2-AS1 EPHA6 TCF23 ZFR DST LGMN LPA MEFV
FAM133A IQUB MYCBP2 SAMD3 LINC00671 CTRC HLA-DOA NT5DC3 ADARB2 BFSP1 MAFF SLC48A1 LMLN KLK2 R3HDM1 COLGALT2 SCX ORM1 SYPL2 PLA2G2D RNF181 WWC2 LOC100286946 MAPDA CFAP91
ARHGAP9 CAMK2D ANKRD20A13P ANKRD20A5P GIPC2 RIPK2 DENR JAKMIP3 RASSF1 PERP OASL P2RY11 SYT16 CACNA2D2 TNFAIP2 HBBP1 WNT4 AP1M2 LOC340085 ANKK1 IL37 ABCA17P PELI3 ANHX GOLGA1
ANKRD45 LGR4 CLSTN2 PRRG3 FLJ11292 IGFBP5 ARHGAP39 CD2 KLC3 CSNK2A3 OR10A5 TMPPE DNAJC22 COL24A1 IL1R2 SGIP1 AP4S1 MID2 PHKG2 ZNF165 LINC00421 PRSS50 RIMKLB PPARGC1A ZNF709
CLIC2 ARNT2 RIMS1 RYR3 GCSAM LGI1 LOC729409 ALCAM SIGLEC5 TAS2R39 UGT2B15 RBMY1A3P EFHC1 VCY TRIM7 TANC2 CLEC2L KLHL41 S100A7 OR6N2 KYNU ATG16L2 FGF7P6 PTPRH FGF7P3
TAPT1 ARMH1 CCDC62 FRMD5 GHSR RASSF5 ZNF597 FGF18 GEMIN8P4 PROCA1 TDRD6 OSTM1 NYAP2 TOR1B CHP2 CPNE9 GOLGA6L1 FGF14 OR13C8 LOC100133091 TSLP WNT2B PLCB2 LPIN2 RASL11A
TTLL13 MAN1A2 SYNE4 LONRF3 CAMK1G PRICKLE2 SHC2 C5orf47 PPP3R2 CLDN12 PNPLA8 GABRG2 LILRB2 CCL3 FREM3 GNAO1-AS1 ANKRD24 ATG9B FFAR4 KRTAP2-3 CAPN13 PTK2B FARP1 P2RX5 CHST4
SLC43A1 MYOG FAM167A-AS1 MUC3A KCNQ1OT1 NR1H4 LOC100133920 MTHFD1L NLRP3 PTCH2 KCNJ3 DUSP6 STEAP2 IL25 RASSF7 RASAL2 IGSF5 LOC400553 ATG14 BRINP1 KIF3B LINC00261 ILDR1 HCN1 MYSM1
PNMA5 ADAMTS2 RNF19A LUZP4 GPR157 PSD CCDC170 LOC400590 INTS4P2 MTURN RGMB UBD APBA1 ZMYND15 PIK3R1 GNAL JAK2 SERHL2 CIMIP7 SLITRK5 LCE3E SKIC3 SMCO3 DKFZp434L192 LINC00312
PEAK1 NMBR PLB1 SLC5A2 EMC1 PPFIA4 SCFD1 AOC2 RASAL1 RAB3IP LINC00324 IRF1 PRKAA2 LAMB3 RRN3P3 ASIP ACP5 ARHGEF7 ZNF383 KCNJ5-AS1 GXYLT2 PURG LOC100128174 DUSP3 LINC00670
MTLN SLC30A10 PPFIBP1 FAM204A PDE4DIP OR1D2 LINC00304 RHBDD3 NECAB1 MATN1 TGM7 GUF1 DPRX ATXN7L1 SLC71A3P ETS2 CD163L1 HLF LSMEM2 CYP1B1-AS1 CFAP96 SPATA6L AHSG SERPINA6 KLF17
PTPN5 DLAT IQSEC3 CDK20 MSANTD2 SMKR1 C22orf31 PLAC8L1 WNT6 ZAR1L NECTIN3 SMIM11 FLJ40288 KCNMA1 FAM90A1 FAM20A RIMBP3 NXF5 DPP10 PIK3CG EFCAB13 SYNPO2 TSPAN8 UBAC1 STX11
WFDC10B CABLES2 YY2 CHST5 GABRA1 ATP1A3 MGC39545 FAM219A BEAN1 HSH2D LAX1 APC CRLF1 MIR22HG PRH2 CFAP69 GOLGA2 LOC100132261 ABLIM1 LOC653513 OR8D2 LRRN3 DMAC2L TOGARAM2 DYDC2
PRRG1 ZNF542P LINC01126 NPFFR2 TMEM64 TOM1L2 UNC80 TRPC4 PRLHR ATP9B PRR23B XKR4 CYB561A3 CYP4A11 CBX6 DACT2 PRKCB SAA2 SEMA3E CRYBB3 EFNA5 CHST13 UBE2A LMTK1 MYH15
GFPT2 CFAP206 TMEM45B KIF17 PRSS1 SCNN1D LINC00917 CD200R1 SECTM1 ZDHHC8 MYH14 ANGPTL6 UGT2A3 WDR37 STARD4 CPXM2 NRCAM LRRC24 CDKN1C CSGALNACT1 SCGB1D1 HSPA12A ANKRD13C-DT OR2L2 VCX
PCP2 COL6A3 NCEH1 S100A14 PSORS1C1 GPR155 DOCK10 EPS8L1 CXCR2P1 MBD3L3 EXOC3L2 RFPL1 PLA2G15 CD1D RAB40A PRDM2 ACRV1 LGI4 SCN9A C2orf92 FAM81A SPATA4 KIFC3 SLC5A11 FLG
PKIA KCNJ12 COL15A1 KCNC3 IFNA16 HTR5A AGAP4 ERICH6 VWC2 BMP5 TBX15 ZBTB16 ANKRD42 OCSTAMP CFHR4 SPATS2L D2HGDH DNAJC3-DT CADPS2 NLRP8 PLCXD3 CYSLTR1 BBS12 C10orf55 NCR3
TRPV4 FBXL17 SYT14 TAX1BP1 PFKFB2 DUSP7 PDE3A PASD1 LRRC39 SLC25A45 LRRC10

Set: outer SZ in lateral temporal-occipital cortex
